# macromolecule deacylation

Organism: Escherichia coli K-12
Source: Gene Ontology annotations
Aspect: biological process
Evidence codes: IDA direct assay; IMP mutant phenotype

The removal of an acyl group, any group or radical of the form RCO- where R is an organic group, from a macromolecule.

Genes annotated directly (1):
- pgaB (poly-beta-1,6-N-acetyl-D-glucosamine N-deacetylase and beta-1,6 glycoside hydrolase): acts upstream of or within, IMP PMID:18359807; IDA PMID:22810235

Further genes annotated to more specific terms (1):
- cobB (CobB-S;protein-lysine deacetylase/desuccinylase/lipoamidase)

Identifier: GO:0098732
Parent terms: is a macromolecule modification
Child terms with annotated genes: protein deacylation (1)
